Organism: Mus musculus
Source: MSigDB 2026.2.Mm, Mammalian Phenotype Ontology

Members (22):
- Xpnpep1 (X-prolyl aminopeptidase (aminopeptidase P) 1, soluble)
- Cmip (c-Maf inducing protein)
- Slc25a20 (solute carrier family 25 (mitochondrial carnitine/acylcarnitine translocase), member 20)
- 1700067K01Rik (RIKEN cDNA 1700067K01 gene)
- Chtop (chromatin target of PRMT1)
- Crim1 (cysteine rich transmembrane BMP regulator 1)
- Zmynd11 (zinc finger, MYND domain containing 11)
- Chst11 (carbohydrate sulfotransferase 11)
- Prmt7 (protein arginine N-methyltransferase 7)
- B9d2 (B9 protein domain 2)
- Prrc2b (proline-rich coiled-coil 2B)
- Setd5 (SET domain containing 5)
- Atg16l1 (autophagy related 16 like 1)
- Atp11a (ATPase, class VI, type 11A)
- H13 (histocompatibility 13)
- Nxn (nucleoredoxin)
- Sh3pxd2a (SH3 and PX domains 2A)
- Celf4 (CUGBP, Elav-like family member 4)
- Adamts3 (ADAM metallopeptidase with thrombospondin type 1 motif 3)
- Traf6 (TNF receptor-associated factor 6)
- Rala (Ras like proto-oncogene A)
- Cbx6 (chromobox 6)

Gene list: MP_ABNORMAL_VITELLINE_VEIN_TOPOLOGY
abnormal position of the paired veins that carry blood from the yolk sac back to the embryo
Exact source: MP:0013986
